Organism: Homo sapiens
Source: miEAA, miRTarBase mature

microRNAs (171):
hsa-miR-106a-5p, hsa-miR-106b-5p, hsa-miR-122-5p, hsa-miR-1224-3p, hsa-miR-1226-3p, hsa-miR-1227-3p, hsa-miR-1234-3p, hsa-miR-125a-3p, hsa-miR-125a-5p, hsa-miR-1260a, hsa-miR-1260b, hsa-miR-1267, hsa-miR-1273h-5p, hsa-miR-1295b-3p, hsa-miR-1304-3p, hsa-miR-1307-3p, hsa-miR-137-3p, hsa-miR-143-5p, hsa-miR-149-3p, hsa-miR-150-5p, hsa-miR-155-5p, hsa-miR-15a-3p, hsa-miR-15b-5p, hsa-miR-16-5p, hsa-miR-17-5p,
hsa-miR-186-3p, hsa-miR-188-3p, hsa-miR-193b-3p, hsa-miR-1976, hsa-miR-20a-5p, hsa-miR-20b-5p, hsa-miR-214-5p, hsa-miR-218-5p, hsa-miR-2276-3p, hsa-miR-23a-5p, hsa-miR-23b-5p, hsa-miR-24-3p, hsa-miR-2681-3p, hsa-miR-29a-5p, hsa-miR-302a-3p, hsa-miR-302b-3p, hsa-miR-302c-3p, hsa-miR-302d-3p, hsa-miR-302e, hsa-miR-30b-3p, hsa-miR-30c-1-3p, hsa-miR-30c-2-3p, hsa-miR-3122, hsa-miR-3130-3p, hsa-miR-3135b,
hsa-miR-3156-3p, hsa-miR-3159, hsa-miR-3192-3p, hsa-miR-3199, hsa-miR-324-3p, hsa-miR-330-3p, hsa-miR-331-3p, hsa-miR-34a-5p, hsa-miR-3622b-5p, hsa-miR-3652, hsa-miR-365a-5p, hsa-miR-365b-5p, hsa-miR-3664-5p, hsa-miR-367-5p, hsa-miR-3689a-3p, hsa-miR-3689b-3p, hsa-miR-3689c, hsa-miR-372-3p, hsa-miR-373-3p, hsa-miR-378a-5p, hsa-miR-383-3p, hsa-miR-3909, hsa-miR-3913-5p, hsa-miR-3920, hsa-miR-3926,
hsa-miR-3934-5p, hsa-miR-3940-5p, hsa-miR-4252, hsa-miR-4279, hsa-miR-4284, hsa-miR-4292, hsa-miR-4313, hsa-miR-433-3p, hsa-miR-4423-5p, hsa-miR-4430, hsa-miR-4436b-5p, hsa-miR-4438, hsa-miR-4454, hsa-miR-4507, hsa-miR-450a-1-3p, hsa-miR-455-5p, hsa-miR-4638-5p, hsa-miR-4639-5p, hsa-miR-4690-5p, hsa-miR-4715-3p, hsa-miR-4717-5p, hsa-miR-4722-3p, hsa-miR-4728-5p, hsa-miR-4742-3p, hsa-miR-4762-3p,
hsa-miR-4772-3p, hsa-miR-498-5p, hsa-miR-500b-3p, hsa-miR-504-3p, hsa-miR-519d-3p, hsa-miR-520a-3p, hsa-miR-520b-3p, hsa-miR-520c-3p, hsa-miR-520d-3p, hsa-miR-520e-3p, hsa-miR-520g-3p, hsa-miR-520h, hsa-miR-526b-3p, hsa-miR-552-3p, hsa-miR-562, hsa-miR-5693, hsa-miR-5697, hsa-miR-5698, hsa-miR-5704, hsa-miR-589-3p, hsa-miR-590-3p, hsa-miR-619-5p, hsa-miR-635, hsa-miR-640, hsa-miR-6499-3p,
hsa-miR-6501-5p, hsa-miR-6504-3p, hsa-miR-6513-5p, hsa-miR-6514-3p, hsa-miR-6727-3p, hsa-miR-6729-3p, hsa-miR-6741-3p, hsa-miR-6742-3p, hsa-miR-6746-3p, hsa-miR-6747-3p, hsa-miR-6767-3p, hsa-miR-6774-5p, hsa-miR-6778-3p, hsa-miR-6779-5p, hsa-miR-6780a-3p, hsa-miR-6780a-5p, hsa-miR-6785-5p, hsa-miR-6788-5p, hsa-miR-6790-3p, hsa-miR-6791-5p, hsa-miR-6799-5p, hsa-miR-6807-5p, hsa-miR-6811-3p, hsa-miR-6814-5p, hsa-miR-6821-3p,
hsa-miR-6821-5p, hsa-miR-6839-3p, hsa-miR-6847-3p, hsa-miR-6849-3p, hsa-miR-6852-3p, hsa-miR-6856-3p, hsa-miR-6883-5p, hsa-miR-6890-3p, hsa-miR-7106-5p, hsa-miR-7107-5p, hsa-miR-7151-3p, hsa-miR-744-3p, hsa-miR-764, hsa-miR-7977, hsa-miR-8052, hsa-miR-8057, hsa-miR-8064, hsa-miR-8485, hsa-miR-887-5p, hsa-miR-891a-3p, hsa-miR-93-5p

microRNA set: SLC1A5
